Organism: Homo sapiens
Source: Human Reference Atlas ASCT+B tables
Organ: heart

Gene markers (3):
LCK, NKG7, CD8A

Cell type: lymphocyte, heart
Located in: cardiac muscle of right atrium; cardiac muscle of left atrium; cardiac muscle tissue of interventricular septum; right ventricle myocardium; moderator band
